Disease: blood protein disease
Species: Danio rerio
Database: Alliance of Genome Resources disease annotations
Description: Hematologic diseases caused by structural or functional defects of BLOOD PROTEINS.
Identifier: DOID:620
Synonyms: blood protein disorder; blood protein disorders
Parent terms: is a hematopoietic system disease
Child terms with annotated genes: sickle cell disease (74); dysgammaglobulinemia (23); protein S deficiency (2); agammaglobulinemia (50); antithrombin III deficiency (1); protein C deficiency (2); Hypoproteinemia (1); Paraproteinemias (119); Hypergammaglobulinemia (16)
Evidence codes: IEA electronic annotation

Associated genes (25):
- apoa1a (apolipoprotein A1a): implicated via orthology, IEA based on Apoa1 (Rno)
- apoa1b (apolipoprotein A1b): implicated via orthology, IEA based on Apoa1 (Rno)
- b2m (beta-2-microglobulin): implicated via orthology, IEA based on B2M (Hsa)
- eslec (eosinophil lineage-specific marker): marker via orthology, IEA based on REG1A (Hsa)
- gh1 (growth hormone 1): implicated via orthology, IEA based on GH1 (Hsa)
- hp (haptoglobin): implicated via orthology, IEA based on HP (Hsa)
- il17a/f1 (interleukin 17a/f1): implicated via orthology, IEA based on IL17F (Hsa)
- il17a/f3 (interleukin 17a/f3): implicated via orthology, IEA based on IL17F (Hsa)
- kng1 (kininogen 1): implicated via orthology, IEA based on Kng1 (Rno)
- lectin (lectin): marker via orthology, IEA based on REG1A (Hsa)
- lipca (lipase C, hepatic type a): implicated via orthology, IEA based on Lipc (Rno)
- rps6kb1a (ribosomal protein S6 kinase B1a): implicated via orthology, IEA based on Rps6kb1 (Rno)
- rps6kb1b (ribosomal protein S6 kinase B1b): implicated via orthology, IEA based on Rps6kb1 (Rno)
- si:ch211-125e6.11 (si:ch211-125e6.11): marker via orthology, IEA based on REG1A (Hsa)
- si:ch211-125e6.14 (si:ch211-125e6.14): marker via orthology, IEA based on REG1A (Hsa)
- si:ch211-125e6.5 (si:ch211-125e6.5): marker via orthology, IEA based on REG1A (Hsa)
- si:dkey-241l7.2 (si:dkey-241l7.2): marker via orthology, IEA based on REG1A (Hsa)
- si:dkey-241l7.3 (si:dkey-241l7.3): marker via orthology, IEA based on REG1A (Hsa)
- si:dkey-241l7.4 (si:dkey-241l7.4): marker via orthology, IEA based on REG1A (Hsa)
- si:dkey-241l7.5 (si:dkey-241l7.5): marker via orthology, IEA based on REG1A (Hsa)
- si:dkey-241l7.6 (si:dkey-241l7.6): marker via orthology, IEA based on REG1A (Hsa)
- smtla (somatolactin alpha): implicated via orthology, IEA based on GH1 (Hsa)
- smtlb (somatolactin beta): implicated via orthology, IEA based on GH1 (Hsa)
- zgc:172053 (zgc:172053): marker via orthology, IEA based on REG1A (Hsa)
- zmp:0000001138 (zmp:0000001138): implicated via orthology, IEA based on B2M (Hsa)

Further genes annotated to more specific terms (237):
abcb4, abcg2a, abcg2d, ace, ada, ada2b, aicda, alad, apcs, apoba, apobb.1, apobb.2, apoea, apoeb, aptx, ba1l, bcl11aa, bcl11ab, bcl2l10, bfb, blnk, btk, c3a.1, c3a.2, c3a.3,
c3a.4, c3a.6, c3b.1, c3b.2, cbl, cbx7a, cbx7b, ccn1, ccnd1, ccnd2a, ccnd2b, ccnd3, cd28, cd36, cd40, cd40lg, cd79a, cd79b, cd81a, cd81b, cd86, cdkn2, cfb, cfbl, cfhl2,
cfhl5, crp3, crp4, crp5, crp6, crp7, cttn, cxcr4a, cxcr4b, cyp1a, cyp2y3, dclre1c, dis3, dock8, dsg2.1, dsg2l, eng, ephx1, ephx5, ercc1, ercc2, f2, f3a, f3b, faslg,
fgg, fto, gch1, gch2, gpx1a, gpx1b, gpx3, gstm.1, gstm.2, gstp1.1, gstp1.2, gstt1a, gstt1b, hbaa1, hbaa2, hbae4, hbba1, hbba1.2, hbba2, hbbe1.1, hbbe1.2, hbbe1.3, hbbe2, hbbe3, hbl1,
hbl2, hbl4, hk1, hmbsa, hmbsb, hmox1a, hmox1b, hyou1, icam3, ifng1, ifng1r, igf2r, ighd, ighm, igl1c1, igl1v11, ikbkg, ikzf1, il10, il1b, il1fma, il21, il21r.1, il21r.2, il4r.1,
il6, il6r, il6st, im:7151449, irf2bp2a, irf2bp2b, irf4a, irf4b, irf4l, irf8, kras, lig4, lrba, lrrc8aa, lrrc8ab, mafa, mafb, mbl2, met, mhc1uba, mhc1uma, mhc1zba, mhc1zca, mhc1zda, mhc1zea,
mhc1zfa, mhc1zja, mhc2d8.45b1, mhc2dab, mhc2dbb, mhc2dcb, mhc2dgb, ms4a17a.11, mthfr, mtr, mtrr, mvk, myca, mycb, myd88, nfkb1, nfkb2, nfkbiaa, nfkbiab, nono, notch2, nox1, nppb, nqo1, nras,
pecam1a, pecam1b, pgfa, pgfb, pik3r1, polr1g, pon1, prkcda, prkcdb, proca, pros1, ranbp2, rbp1.1, rbp1.2, robo1, sec61a1a, sec61a1b, sel1l, serpinc1, serpine1, sh3kbp1, si:ch211-114c12.5, si:ch211-226m16.2, si:ch73-54f23.4, si:dkey-219e21.2,
si:zfos-411a11.2, slc39a7, slc4a1a, slc4a1b, sod2, sparc, spi1a, spi1b, spp1, stat3, stat6, tcf3a, tcf3b, tcn2, tert, tfpia, tfr1a, tfr1b, tgfb1a, tgfb1b, tnfa, tnfb, tnfrsf11a, tnfrsfa, tp53,
tyk2, tyms, unga, ungb, vegfaa, vegfab, xdh, xrcc3, xrcc4, xrcc5, zgc:194990, znf341
